Organism: Homo sapiens
Source: Orphanet rare diseases and associated genes

Associated genes (1):
- F5 (coagulation factor V): disease-causing germline mutation(s) (gain of function), PMID:23979162

Disease: East Texas bleeding disorder
East Texas bleeding disorder is a rare, genetic, coagulation disorder characterized by easy bruising (without hemarthrosis or spontaneous hematomas), epistaxis, menorrhagia, and excessive bleeding after minor trauma and surgical procedures. Patients present a prolonged prothrombin time and/or activated partial thromboplastin time, normal levels of all coagulation factors, and normal protein C activity.
Identifier: ORPHA:391320
Parent terms: is a Factor V short isoforms-related bleeding disorder
